chorioretinitis
Mus musculus, Alliance of Genome Resources disease annotations

Inflammation of the choroid in which the sensory retina becomes edematous and opaque. The inflammatory cells and exudate may burst through the sensory retina to cloud the vitreous body.

Identifier: DOID:8886
Synonyms: Chorioretinitides; Choroidoretinitis; Retinochoroiditis
Parent terms: is a choroiditis; is a retinitis
Child terms with annotated genes: birdshot chorioretinopathy (17)
Evidence codes: IEA electronic annotation

Associated genes (3):
- Col2a1 (collagen, type II, alpha 1): implicated via orthology, IEA based on COL2A1 (Hsa)
- Il6 (interleukin 6): implicated via orthology, IEA based on IL6 (Hsa)
- Il10 (interleukin 10): implicated via orthology, IEA based on IL10 (Hsa)

Further genes annotated to more specific terms (17):
H2-D1 H2-K1 H2-L H2-M10.1 H2-M10.2 H2-M10.4 H2-M2 H2-M3 H2-Q1 H2-Q10 H2-Q2 H2-Q4 H2-Q6 H2-Q7 H2-Q8 H2-T23 Il2
